Organism: Homo sapiens
Source: Harmonizome dataset GO Biological Process Annotations
Set type: biological process
Association: gene-biological process associations from curated gene annotations
Measurement: association by literature curation

Genes (52):
OGT, GSK3A, SOCS2, LMBRD1, PRKCQ, SOCS3, PRKCZ, IRS1, IGF2, IL1B, PTPN2, PRKAA1, REPIN1, GPR21, GPLD1, RPS6KB1, ANKRD26, PTPN11, AKT2, RARRES2, PRKCA, TSC1, SOCS1, CISH, TSC2,
FFAR3, NCOA5, C1QTNF12, MZB1, NGFR, SIK2, BAIAP2L1, SERPINA12, AHSG, KANK1, OSBPL8, SRC, SIRT1, ENPP1, PRKCB, PTPN1, LEP, C2CD5, GRB10, PRKCD, PID1, INPP5K, PTPRE, RELA, VWA2,
ADIPOR1, INS

Set: regulation of cellular response to insulin stimulus
Any process that modulates the frequency, rate or extent of cellular response to insulin stimulus. (Gene Ontology, GO_1900076)
Link: http://amigo.geneontology.org/amigo/term/GO:1900076
